Gene list: Phenylacetaldehyde
Species: Homo sapiens
Database: Harmonizome dataset HMDB Metabolites of Enzymes
Description: An aldehyde that consists of acetaldehyde bearing a methyl substituent; the parent member of the phenylacetaldehyde class of compounds. (Chemical Entities of Biological Interest Ontology, CHEBI_16424)
Link: http://www.hmdb.ca/metabolites/HMDB06236
Set type: metabolite
Association: protein-metabolite associations by manual literature curation
Measurement: association by literature curation

Genes (8):
ALDH1A3 ALDH3A1 ALDH3B1 ALDH3B2 AOC2 AOC3 MAOA MAOB
